Disease: spinocerebellar ataxia type 11
Species: Homo sapiens
Database: GenCC gene-disease validity submissions
Identifier: MONDO:0011464

Genes (1):
- TTBK2 (tau tubulin kinase 2): strong (autosomal dominant, Labcorp Genetics (formerly Invitae)) PMID:2314154 PMID:18037885; supportive (autosomal dominant, Orphanet) PMID:20301317; strong (autosomal dominant, PanelApp Australia) PMID:18037885 PMID:20301723
